GO term: T cell activation involved in immune response
Species: Bos taurus
Database: Gene Ontology annotations
Description: The change in morphology and behavior of a mature or immature T cell resulting from exposure to a mitogen, cytokine, chemokine, cellular ligand, or an antigen for which it is specific, leading to the initiation or perpetuation of an immune response.
Identifier: GO:0002286
Parent terms: is a lymphocyte activation involved in immune response; is a T cell activation
Child terms with annotated genes: alpha-beta T cell activation involved in immune response (14); T cell activation via T cell receptor contact with antigen bound to MHC molecule on antigen presenting cell (5); T cell differentiation involved in immune response (14); T cell proliferation involved in immune response (1); cytotoxic T cell degranulation (3)
Aspect: biological process
Evidence codes: IBA biological aspect of ancestor; IEA electronic annotation; ISS sequence or structural similarity

Genes annotated directly (1):
- F2RL1 (F2R like trypsin receptor 1): involved in, IEA; ISS

Genes annotated directly: involved in, IBA (29):
A0A3Q1LPD3, CD74, IFN-TAU, IFN-tau-c1, IFNAA, IFNAB, IFNAC, IFNAD, IFNAG, IFNAH, IFNB1, IFNB2, IFNB3, IFNE, IFNK, IFNT2, IFNT3, IFNW1, INFAF, LOC112445660, LOC112447878, LOC132345931, LOC523244, LOC523509, LOC618947,
LOC781948, LOC783912, LOC784525, P07348

Further genes annotated to more specific terms (23):
LY9, STXBP2, MYB, VAMP8, TNFSF18, TBX21, SEMA6D, TYROBP, TMEM98, STAT3, IL6, STX11, PLXNA1, SEMA4A, MTOR, ITGAL, EOMES, KMT2A, TREM2, IL10, BATF, NFKBIZ, IRF4
